# deoxyribonucleotide catabolic process

Organism: Rattus norvegicus
Source: Gene Ontology annotations
Aspect: biological process
Evidence codes: IEA electronic annotation; ISO sequence orthology

The chemical reactions and pathways resulting in the breakdown of a deoxyribonucleotide, a compound consisting of deoxyribonucleoside (a base linked to a deoxyribose sugar) esterified with a phosphate group at either the 3' or 5'-hydroxyl group of the sugar.

Genes annotated directly (4):
- Dera (deoxyribose-phosphate aldolase): involved in, IEA
- Nt5c (5', 3'-nucleotidase, cytosolic): acts upstream of or within, ISO | involved in, IEA
- Nt5m (5',3'-nucleotidase, mitochondrial): involved in, IEA
- Samhd1 (SAM and HD domain containing deoxynucleoside triphosphate triphosphohydrolase 1): involved in, IEA; ISO

Identifier: GO:0009264
Synonyms: deoxyribonucleotide breakdown; deoxyribonucleotide catabolism; deoxyribonucleotide degradation
Parent terms: is a catabolic process; is a deoxyribonucleotide metabolic process
